microRNA set: post-translational protein modification (GO:0043687)
Species: Homo sapiens
Database: miEAA, GO Annotations indirect mature

microRNAs (634):
hsa-let-7a-5p, hsa-let-7b-5p, hsa-let-7c-5p, hsa-let-7e-5p, hsa-let-7f-5p, hsa-let-7i-5p, hsa-miR-1-5p, hsa-miR-100-5p, hsa-miR-101-3p, hsa-miR-103a-3p, hsa-miR-106a-3p, hsa-miR-106a-5p, hsa-miR-106b-3p, hsa-miR-106b-5p, hsa-miR-10a-3p, hsa-miR-10a-5p, hsa-miR-10b-3p, hsa-miR-10b-5p, hsa-miR-1197, hsa-miR-1207-5p, hsa-miR-122-5p, hsa-miR-1224-3p, hsa-miR-1225-3p, hsa-miR-1231, hsa-miR-1233-3p,
hsa-miR-124-3p, hsa-miR-1248, hsa-miR-1249-5p, hsa-miR-1252-5p, hsa-miR-1253, hsa-miR-125a-5p, hsa-miR-125b-5p, hsa-miR-1261, hsa-miR-1267, hsa-miR-1268a, hsa-miR-1268b, hsa-miR-1273c, hsa-miR-1273h-5p, hsa-miR-1275, hsa-miR-1277-5p, hsa-miR-128-3p, hsa-miR-1286, hsa-miR-1288-3p, hsa-miR-129-2-3p, hsa-miR-129-5p, hsa-miR-1296-3p, hsa-miR-1296-5p, hsa-miR-1305, hsa-miR-1306-5p, hsa-miR-130a-3p,
hsa-miR-130b-3p, hsa-miR-130b-5p, hsa-miR-132-3p, hsa-miR-1324, hsa-miR-1343-3p, hsa-miR-1343-5p, hsa-miR-135a-3p, hsa-miR-135a-5p, hsa-miR-139-3p, hsa-miR-142-3p, hsa-miR-142-5p, hsa-miR-143-5p, hsa-miR-1468-3p, hsa-miR-146a-3p, hsa-miR-146a-5p, hsa-miR-148a-3p, hsa-miR-148b-3p, hsa-miR-149-3p, hsa-miR-149-5p, hsa-miR-150-5p, hsa-miR-152-3p, hsa-miR-153-3p, hsa-miR-1537-5p, hsa-miR-155-5p, hsa-miR-15a-5p,
hsa-miR-15b-5p, hsa-miR-16-2-3p, hsa-miR-16-5p, hsa-miR-17-3p, hsa-miR-17-5p, hsa-miR-181a-5p, hsa-miR-181b-5p, hsa-miR-181c-5p, hsa-miR-181d-5p, hsa-miR-1825, hsa-miR-1827, hsa-miR-183-5p, hsa-miR-184, hsa-miR-186-3p, hsa-miR-188-3p, hsa-miR-18a-5p, hsa-miR-18b-5p, hsa-miR-1908-5p, hsa-miR-1909-3p, hsa-miR-190a-3p, hsa-miR-191-5p, hsa-miR-1915-3p, hsa-miR-193b-3p, hsa-miR-194-5p, hsa-miR-195-3p,
hsa-miR-195-5p, hsa-miR-197-3p, hsa-miR-1976, hsa-miR-19a-3p, hsa-miR-19b-3p, hsa-miR-200c-3p, hsa-miR-203a-3p, hsa-miR-203b-3p, hsa-miR-204-3p, hsa-miR-204-5p, hsa-miR-2052, hsa-miR-20a-5p, hsa-miR-20b-5p, hsa-miR-21-5p, hsa-miR-211-3p, hsa-miR-211-5p, hsa-miR-2110, hsa-miR-2114-5p, hsa-miR-2116-3p, hsa-miR-2117, hsa-miR-212-3p, hsa-miR-212-5p, hsa-miR-214-5p, hsa-miR-216a-5p, hsa-miR-218-5p,
hsa-miR-219b-3p, hsa-miR-22-3p, hsa-miR-223-3p, hsa-miR-224-3p, hsa-miR-2276-5p, hsa-miR-23a-3p, hsa-miR-23b-3p, hsa-miR-24-3p, hsa-miR-25-5p, hsa-miR-2681-5p, hsa-miR-2682-3p, hsa-miR-26a-1-3p, hsa-miR-26a-5p, hsa-miR-26b-5p, hsa-miR-27a-3p, hsa-miR-27b-3p, hsa-miR-2909, hsa-miR-296-3p, hsa-miR-299-5p, hsa-miR-29a-3p, hsa-miR-29b-3p, hsa-miR-29c-3p, hsa-miR-300, hsa-miR-301a-3p, hsa-miR-301b-3p,
hsa-miR-302a-3p, hsa-miR-302a-5p, hsa-miR-302b-3p, hsa-miR-302c-3p, hsa-miR-302d-3p, hsa-miR-302f, hsa-miR-30a-5p, hsa-miR-30b-3p, hsa-miR-30b-5p, hsa-miR-30c-1-3p, hsa-miR-30c-2-3p, hsa-miR-30d-5p, hsa-miR-30e-5p, hsa-miR-3120-5p, hsa-miR-3122, hsa-miR-3124-3p, hsa-miR-3125, hsa-miR-3126-5p, hsa-miR-3134, hsa-miR-3135b, hsa-miR-3136-5p, hsa-miR-3144-3p, hsa-miR-3150a-3p, hsa-miR-3150b-3p, hsa-miR-3158-3p,
hsa-miR-3160-3p, hsa-miR-3169, hsa-miR-3175, hsa-miR-3179, hsa-miR-3180-5p, hsa-miR-3184-5p, hsa-miR-3189-3p, hsa-miR-3190-5p, hsa-miR-3191-3p, hsa-miR-3192-5p, hsa-miR-3195, hsa-miR-3197, hsa-miR-32-3p, hsa-miR-3202, hsa-miR-320c, hsa-miR-320e, hsa-miR-328-3p, hsa-miR-328-5p, hsa-miR-329-3p, hsa-miR-331-3p, hsa-miR-335-3p, hsa-miR-335-5p, hsa-miR-33a-5p, hsa-miR-340-5p, hsa-miR-342-3p,
hsa-miR-342-5p, hsa-miR-345-3p, hsa-miR-34a-5p, hsa-miR-3609, hsa-miR-361-5p, hsa-miR-3614-5p, hsa-miR-362-3p, hsa-miR-362-5p, hsa-miR-3620-3p, hsa-miR-3650, hsa-miR-3652, hsa-miR-3666, hsa-miR-3667-3p, hsa-miR-367-5p, hsa-miR-3672, hsa-miR-3675-3p, hsa-miR-3679-3p, hsa-miR-3680-3p, hsa-miR-3683, hsa-miR-3688-3p, hsa-miR-3689a-3p, hsa-miR-3689b-3p, hsa-miR-3689c, hsa-miR-3689d, hsa-miR-369-3p,
hsa-miR-3691-3p, hsa-miR-370-3p, hsa-miR-371a-5p, hsa-miR-371b-5p, hsa-miR-372-3p, hsa-miR-372-5p, hsa-miR-373-5p, hsa-miR-374a-5p, hsa-miR-374b-5p, hsa-miR-375-3p, hsa-miR-376a-3p, hsa-miR-376c-3p, hsa-miR-381-3p, hsa-miR-382-5p, hsa-miR-383-3p, hsa-miR-3913-5p, hsa-miR-3916, hsa-miR-3922-5p, hsa-miR-3924, hsa-miR-3926, hsa-miR-3928-5p, hsa-miR-3929, hsa-miR-3941, hsa-miR-410-3p, hsa-miR-423-3p,
hsa-miR-423-5p, hsa-miR-425-3p, hsa-miR-4251, hsa-miR-4252, hsa-miR-4257, hsa-miR-4268, hsa-miR-4270, hsa-miR-4271, hsa-miR-4273, hsa-miR-4279, hsa-miR-4282, hsa-miR-4283, hsa-miR-4284, hsa-miR-4287, hsa-miR-4290, hsa-miR-4295, hsa-miR-4312, hsa-miR-4314, hsa-miR-4318, hsa-miR-4328, hsa-miR-4423-5p, hsa-miR-4430, hsa-miR-4437, hsa-miR-4439, hsa-miR-4441,
hsa-miR-4446-3p, hsa-miR-4446-5p, hsa-miR-4447, hsa-miR-4448, hsa-miR-4450, hsa-miR-4455, hsa-miR-4469, hsa-miR-4472, hsa-miR-4478, hsa-miR-448, hsa-miR-4481, hsa-miR-4486, hsa-miR-4492, hsa-miR-4498, hsa-miR-449b-3p, hsa-miR-4505, hsa-miR-450a-1-3p, hsa-miR-450a-2-3p, hsa-miR-450b-3p, hsa-miR-450b-5p, hsa-miR-4510, hsa-miR-4513, hsa-miR-4524a-3p, hsa-miR-4525, hsa-miR-4534,
hsa-miR-4539, hsa-miR-454-3p, hsa-miR-455-3p, hsa-miR-4633-5p, hsa-miR-4635, hsa-miR-4646-5p, hsa-miR-4649-3p, hsa-miR-4651, hsa-miR-4659a-3p, hsa-miR-4659b-3p, hsa-miR-4662a-5p, hsa-miR-4663, hsa-miR-4664-5p, hsa-miR-4665-3p, hsa-miR-4665-5p, hsa-miR-4676-5p, hsa-miR-4685-3p, hsa-miR-4705, hsa-miR-4713-5p, hsa-miR-4716-3p, hsa-miR-4718, hsa-miR-4722-3p, hsa-miR-4722-5p, hsa-miR-4723-5p, hsa-miR-4725-3p,
hsa-miR-4728-3p, hsa-miR-4728-5p, hsa-miR-4731-5p, hsa-miR-4733-3p, hsa-miR-4734, hsa-miR-4735-3p, hsa-miR-4738-3p, hsa-miR-4742-3p, hsa-miR-4745-5p, hsa-miR-4747-5p, hsa-miR-4753-3p, hsa-miR-4757-5p, hsa-miR-4763-3p, hsa-miR-4763-5p, hsa-miR-4767, hsa-miR-4768-3p, hsa-miR-4772-5p, hsa-miR-4778-3p, hsa-miR-4780, hsa-miR-4784, hsa-miR-4786-5p, hsa-miR-4787-5p, hsa-miR-4789-3p, hsa-miR-4795-5p, hsa-miR-4796-3p,
hsa-miR-4796-5p, hsa-miR-4797-5p, hsa-miR-4802-5p, hsa-miR-483-5p, hsa-miR-484, hsa-miR-485-3p, hsa-miR-485-5p, hsa-miR-486-3p, hsa-miR-488-5p, hsa-miR-4999-5p, hsa-miR-5001-5p, hsa-miR-5003-3p, hsa-miR-5007-5p, hsa-miR-500b-5p, hsa-miR-5010-5p, hsa-miR-5011-5p, hsa-miR-504-3p, hsa-miR-505-3p, hsa-miR-505-5p, hsa-miR-507, hsa-miR-5088-5p, hsa-miR-5089-5p, hsa-miR-509-3p, hsa-miR-5091, hsa-miR-5093,
hsa-miR-513c-5p, hsa-miR-514b-5p, hsa-miR-5186, hsa-miR-5187-3p, hsa-miR-5187-5p, hsa-miR-5192, hsa-miR-5193, hsa-miR-5196-3p, hsa-miR-5196-5p, hsa-miR-5197-3p, hsa-miR-519a-3p, hsa-miR-519b-3p, hsa-miR-519c-3p, hsa-miR-519d-3p, hsa-miR-520a-5p, hsa-miR-520f-3p, hsa-miR-524-5p, hsa-miR-525-5p, hsa-miR-526b-3p, hsa-miR-526b-5p, hsa-miR-532-3p, hsa-miR-532-5p, hsa-miR-539-3p, hsa-miR-539-5p, hsa-miR-542-5p,
hsa-miR-543, hsa-miR-548ah-5p, hsa-miR-548aj-5p, hsa-miR-548as-3p, hsa-miR-548aw, hsa-miR-548e-5p, hsa-miR-548f-5p, hsa-miR-548g-5p, hsa-miR-548m, hsa-miR-548n, hsa-miR-548p, hsa-miR-548s, hsa-miR-548x-5p, hsa-miR-557, hsa-miR-5580-3p, hsa-miR-5582-5p, hsa-miR-5584-5p, hsa-miR-5586-3p, hsa-miR-5590-3p, hsa-miR-5591-3p, hsa-miR-568, hsa-miR-5692a, hsa-miR-5692b, hsa-miR-5692c, hsa-miR-5698,
hsa-miR-574-5p, hsa-miR-575, hsa-miR-5787, hsa-miR-580-3p, hsa-miR-585-3p, hsa-miR-587, hsa-miR-596, hsa-miR-603, hsa-miR-606, hsa-miR-6072, hsa-miR-6074, hsa-miR-608, hsa-miR-6083, hsa-miR-6085, hsa-miR-6126, hsa-miR-6127, hsa-miR-6129, hsa-miR-6130, hsa-miR-6133, hsa-miR-6134, hsa-miR-615-3p, hsa-miR-616-5p, hsa-miR-619-5p, hsa-miR-622, hsa-miR-623,
hsa-miR-625-5p, hsa-miR-627-3p, hsa-miR-638, hsa-miR-642a-5p, hsa-miR-642b-5p, hsa-miR-647, hsa-miR-6499-3p, hsa-miR-6501-5p, hsa-miR-6504-3p, hsa-miR-6506-5p, hsa-miR-6507-3p, hsa-miR-6513-5p, hsa-miR-6514-3p, hsa-miR-6515-5p, hsa-miR-6516-5p, hsa-miR-654-3p, hsa-miR-656-5p, hsa-miR-658, hsa-miR-660-3p, hsa-miR-660-5p, hsa-miR-664a-3p, hsa-miR-665, hsa-miR-6717-5p, hsa-miR-6722-3p, hsa-miR-6722-5p,
hsa-miR-6727-3p, hsa-miR-6728-5p, hsa-miR-6731-5p, hsa-miR-6734-3p, hsa-miR-6737-5p, hsa-miR-6742-3p, hsa-miR-6742-5p, hsa-miR-6744-3p, hsa-miR-6747-3p, hsa-miR-6747-5p, hsa-miR-6749-3p, hsa-miR-6750-3p, hsa-miR-6750-5p, hsa-miR-6752-3p, hsa-miR-6754-5p, hsa-miR-6756-5p, hsa-miR-6757-3p, hsa-miR-6760-3p, hsa-miR-6763-5p, hsa-miR-6764-5p, hsa-miR-6765-5p, hsa-miR-6766-5p, hsa-miR-6770-5p, hsa-miR-6771-3p, hsa-miR-6772-3p,
hsa-miR-6778-3p, hsa-miR-6779-3p, hsa-miR-6779-5p, hsa-miR-6780a-3p, hsa-miR-6780a-5p, hsa-miR-6780b-3p, hsa-miR-6780b-5p, hsa-miR-6781-3p, hsa-miR-6783-3p, hsa-miR-6783-5p, hsa-miR-6785-5p, hsa-miR-6788-5p, hsa-miR-6791-3p, hsa-miR-6794-5p, hsa-miR-6795-5p, hsa-miR-6797-5p, hsa-miR-6798-5p, hsa-miR-6799-5p, hsa-miR-6800-5p, hsa-miR-6801-5p, hsa-miR-6802-5p, hsa-miR-6804-5p, hsa-miR-6806-3p, hsa-miR-6807-5p, hsa-miR-6808-5p,
hsa-miR-6809-3p, hsa-miR-6810-5p, hsa-miR-6811-3p, hsa-miR-6812-5p, hsa-miR-6813-5p, hsa-miR-6814-3p, hsa-miR-6819-5p, hsa-miR-6821-5p, hsa-miR-6822-5p, hsa-miR-6825-5p, hsa-miR-6828-5p, hsa-miR-6829-3p, hsa-miR-6832-3p, hsa-miR-6834-5p, hsa-miR-6835-3p, hsa-miR-6836-3p, hsa-miR-6838-3p, hsa-miR-6840-3p, hsa-miR-6842-3p, hsa-miR-6847-3p, hsa-miR-6847-5p, hsa-miR-6849-3p, hsa-miR-6851-5p, hsa-miR-6852-5p, hsa-miR-6855-3p,
hsa-miR-6856-3p, hsa-miR-6857-3p, hsa-miR-6857-5p, hsa-miR-6859-5p, hsa-miR-6864-3p, hsa-miR-6864-5p, hsa-miR-6867-5p, hsa-miR-6868-3p, hsa-miR-6869-5p, hsa-miR-6870-3p, hsa-miR-6870-5p, hsa-miR-6871-5p, hsa-miR-6872-3p, hsa-miR-6872-5p, hsa-miR-6875-3p, hsa-miR-6875-5p, hsa-miR-6878-3p, hsa-miR-6878-5p, hsa-miR-6881-3p, hsa-miR-6881-5p, hsa-miR-6883-5p, hsa-miR-6884-5p, hsa-miR-6885-5p, hsa-miR-6886-5p, hsa-miR-6887-5p,
hsa-miR-6888-3p, hsa-miR-6888-5p, hsa-miR-6891-3p, hsa-miR-6892-3p, hsa-miR-6893-3p, hsa-miR-6893-5p, hsa-miR-6894-3p, hsa-miR-6894-5p, hsa-miR-7106-5p, hsa-miR-7109-5p, hsa-miR-7111-5p, hsa-miR-7113-5p, hsa-miR-7114-5p, hsa-miR-7154-3p, hsa-miR-7156-5p, hsa-miR-7158-5p, hsa-miR-7160-3p, hsa-miR-7160-5p, hsa-miR-744-3p, hsa-miR-744-5p, hsa-miR-762, hsa-miR-765, hsa-miR-766-5p, hsa-miR-767-3p, hsa-miR-769-3p,
hsa-miR-7704, hsa-miR-7845-5p, hsa-miR-7847-3p, hsa-miR-7976, hsa-miR-7977, hsa-miR-8055, hsa-miR-8062, hsa-miR-8071, hsa-miR-8077, hsa-miR-8080, hsa-miR-8082, hsa-miR-8085, hsa-miR-8089, hsa-miR-8485, hsa-miR-873-5p, hsa-miR-875-5p, hsa-miR-876-3p, hsa-miR-877-3p, hsa-miR-885-5p, hsa-miR-887-5p, hsa-miR-890, hsa-miR-892b, hsa-miR-9-5p, hsa-miR-92a-1-5p, hsa-miR-92a-2-5p,
hsa-miR-92a-3p, hsa-miR-92b-5p, hsa-miR-93-3p, hsa-miR-93-5p, hsa-miR-939-3p, hsa-miR-939-5p, hsa-miR-940, hsa-miR-9500, hsa-miR-98-5p
